embryonic/larval foregut
Drosophila melanogaster, Alliance of Genome Resources curated wild-type expression

Anterior-most part of the embryonic/larval alimentary canal. It opens anteriorly at the mouth and is composed of the atrium (to which the salivary glands are attached), the pharynx, and the esophagus and part of the proventriculus.

Identifier: FBbt:00001862
Synonyms: foreintestine; larval foregut
Parent terms: is a foregut; is a anterior ectoderm derivative; part of embryonic/larval gut
Child terms with annotated genes: foregut imaginal ring (16); embryonic/larval dorsal pouch (7); hypopharyngeal lobe (5); embryonic/larval pharynx (108); embryonic/larval esophagus (24); larval foregut atrium (232)
Further genes annotated only to more specific terms: 319

Genes expressed here (116):
- 14-3-3zeta (14-3-3zeta): (wandering third instar larval stage, in situ reporter)
- a (arc): (embryonic stage, immunohistochemistry) PMID:10790336; (embryonic stage, RNA in situ) PMID:10790336; 1 more
- alpha-Cat (alpha Catenin): (embryonic stage 16, immunohistochemistry) PMID:8501118
- amd (alpha methyl dopa-resistant): (embryonic stage 16, RNA in situ) PMID:7729591; (embryonic stage 14, RNA in situ) PMID:7729591; 3 more
- Amph (Amphiphysin): (embryonic stage 13, RNA in situ) PMID:10607911
- arm (armadillo): (embryonic stage, immunohistochemistry) PMID:2225066
- bap (bagpipe): (embryonic stage 13, northern) PMID:8101173; (embryonic stage 11, northern) PMID:8101173; 3 more
- bark (bark beetle): (embryonic stage 15, immunohistochemistry) PMID:25704509; (embryonic stage 14, immunohistochemistry) PMID:25704509; 11 more
- beta-Spec (beta Spectrin): (embryonic stage 10, RNA in situ) PMID:7925008
- bowl (brother of odd with entrails limited): (embryonic stage 11, northern) PMID:8670819; (embryonic stage 12, northern) PMID:8670819; 2 more
- C3G (C3G guanyl-nucleotide exchange factor): (embryonic stage 14, RNA in situ) PMID:9878058
- caps (capricious): (wandering third instar larval stage, in situ reporter)
- CG5065 (uncharacterized protein): (embryonic stage 16, RNA in situ) PMID:28369060
- Chc (Clathrin heavy chain): (dorsal closure stage, RNA in situ) PMID:19577664; (embryonic stage 15, immunohistochemistry) PMID:19577664; 14 more
- Cht2 (Chitinase 2): (embryonic stage 16, immunohistochemistry) PMID:27832982; (embryonic stage 14, immunohistochemistry) PMID:27832982; 4 more
- ci (cubitus interruptus): (embryonic stage, transcript expression) PMID:2166702
- cora (coracle): (embryonic stage 13, immunohistochemistry) PMID:8162854; (embryonic stage 15, immunohistochemistry) PMID:8162854; 5 more
- corto (corto): (wandering third instar larval stage, in situ reporter)
- crb (crumbs): (embryonic stage, immunohistochemistry) PMID:2344615; (embryonic stage 15, immunohistochemistry) PMID:18177979
- croc (crocodile): (embryonic stage 12, RNA in situ) PMID:7489720; (embryonic stage 13, immunohistochemistry) PMID:7489720; 19 more
- cuc: (wandering third instar larval stage, in situ reporter)
- CycE (Cyclin E): (embryonic stage, in situ reporter)
- Ddc (Dopa decarboxylase): (embryonic stage, in situ reporter) PMID:9343437; (larval stage, in situ reporter) PMID:9343437
- dlt (discs lost): (embryonic stage, immunohistochemistry) PMID:10102271
- dmGlut (Dietary and metabolic glutamate transporter): (embryonic stage, in situ reporter)
- Dr (Drop): (embryonic stage, northern) PMID:7556942
- Dys (Dystrophin): (embryonic stage 16, RNA in situ) PMID:15161095
- E2f1 (E2F transcription factor 1): (embryonic stage 16, RNA in situ) PMID:8674433
- ect (ectodermal): (embryonic stage 16, RNA in situ) PMID:29309404
- emc (extra macrochaetae): (embryonic stage 13, northern) PMID:7947322; (embryonic stage 12, northern) PMID:7947322; 2 more
- emp (epithelial membrane protein): (embryonic stage 16, RNA in situ) PMID:7693949; (embryonic stage 17, RNA in situ) PMID:7693949; 6 more
- flz (filzig): (embryonic stage 15, RNA in situ) PMID:29309404; (embryonic stage 16, RNA in situ) PMID:29309404
- ft (fat): (embryonic stage, transcript expression) PMID:1959133
- gbb (glass bottom boat): (embryonic stage 14, RNA in situ) PMID:1601181; (embryonic stage 13, RNA in situ) PMID:1601181; 2 more
- gcl (germ cell-less): (embryonic stage, northern) PMID:1380406
- glob1 (globin 1): (third instar larval stage, immunohistochemistry) PMID:26426154; (third instar larval stage, RNA in situ) PMID:26426154
- grh (grainy head): (larval stage, immunohistochemistry) PMID:9343437; (embryonic stage, immunohistochemistry) PMID:2792757; 2 more
- Gsc (Goosecoid): (dorsal closure stage, in situ reporter) PMID:8670808; (embryonic stage 16, in situ reporter) PMID:8670808; 20 more
- hh (hedgehog): (embryonic stage, transcript expression) PMID:8166882; (embryonic stage, RNA in situ) PMID:1280560; 1 more
- Hmgcr (HMG Coenzyme A reductase): (embryonic stage, RNA in situ) PMID:9853754
- hth (homothorax): (wandering third instar larval stage, in situ reporter)
- htl (heartless): (embryonic stage 12, RNA in situ) PMID:8330538; (embryonic stage 13, RNA in situ) PMID:8330538
- ich (ichor): (embryonic stage 16, in situ reporter) PMID:29309404; (embryonic stage 15, in situ reporter) PMID:29309404; 2 more
- Ide (Insulin degrading metalloproteinase): (third instar larval stage, in situ reporter) PMID:24430872
- ine (inebriated): (embryonic stage 13, RNA in situ) PMID:8917579; (embryonic stage 16, RNA in situ) PMID:8917579; 3 more
- Inx2 (Innexin 2): (embryonic stage 17, RNA in situ) PMID:10352230; (embryonic stage 16, RNA in situ) PMID:10352230
- js (jiangshi): (second instar larval stage, in situ reporter) PMID:35595239; (third instar larval stage, in situ reporter) PMID:35595239
- ken (ken and barbie): (embryonic stage 16, RNA in situ) PMID:10349629
- kis (kismet): (embryonic stage, in situ reporter)
- kraken (kraken): (embryonic stage 11, RNA in situ) PMID:9831651
- kune (kune-kune): (embryonic stage 15, immunohistochemistry) PMID:20407131; (embryonic stage 13, immunohistochemistry) PMID:20407131; 2 more
- l(2)00064 (lethal (2) 00064): (wandering third instar larval stage, in situ reporter)
- l(2)00297 (lethal (2) 00297): (embryonic stage, in situ reporter)
- l(2)01482 (lethal (2) 01482): (wandering third instar larval stage, in situ reporter)
- l(2)s4199 (lethal (2) s4199): (wandering third instar larval stage, in situ reporter)
- l(3)02104 (lethal (3) 02104): (wandering third instar larval stage, in situ reporter)
- l(3)87Eg: (wandering third instar larval stage, in situ reporter)
- l(3)j1E7: (wandering third instar larval stage, in situ reporter)
- l(3)mbt (lethal (3) malignant brain tumor): (third instar larval stage, RNA in situ) PMID:8555106; (embryonic stage 16, RNA in situ) PMID:8555106
- LamC (Lamin C): (embryonic stage 13, northern) PMID:7593280; (embryonic stage 15, western) PMID:7593280
- Mab66B2: (embryonic stage 15, immunohistochemistry) PMID:1431850; (embryonic stage 16, immunohistochemistry) PMID:1431850
- mam (mastermind): (embryonic stage 17, immunohistochemistry) PMID:8725234; (embryonic stage 13, RNA in situ) PMID:8919747
- Mi-2 (Mi-2): (wandering third instar larval stage, in situ reporter)
- Mipp1 (Multiple inositol polyphosphate phosphatase 1): (embryonic stage 14, RNA in situ) PMID:26628373; (embryonic stage 16, immunohistochemistry) PMID:26628373; 2 more
- mirr (mirror): (embryonic stage 15, in situ reporter) PMID:2558049
- ms(3)98B: (embryonic stage, in situ reporter)
- mthl1 (methuselah-like 1): (embryonic stage 16, RNA in situ) PMID:22711569
- mthl14 (methuselah-like 14): (embryonic stage 15, RNA in situ) PMID:22711569
- mthl9 (methuselah-like 9): (embryonic stage 15, RNA in situ) PMID:22711569; (embryonic stage 16, RNA in situ) PMID:22711569; 2 more
- Muc18B (Mucin 18B): (embryonic stage 15, RNA in situ) PMID:18725942
- Ncc69 (sodium chloride cotransporter 69): (embryonic stage 17, RNA in situ) PMID:19828839; (embryonic stage 16, RNA in situ) PMID:19828839; 2 more
- ND-ACP (NADH dehydrogenase (ubiquinone) acyl carrier protein): (wandering third instar larval stage, in situ reporter)
- Np (Notopleural): (embryonic stage 16, RNA in situ) PMID:30601807; (embryonic stage 16, in situ reporter) PMID:30601807; 6 more
- Nup154 (Nucleoporin 154kD): (embryonic stage 14, northern) PMID:10511559; (embryonic stage 13, northern) PMID:10511559; 6 more
- obst-A (obstructor-A): (embryonic stage 15, immunohistochemistry); (embryonic stage 16, immunohistochemistry); 6 more
- Oda (Ornithine decarboxylase antizyme): (embryonic stage 13, northern) PMID:8878684; (embryonic stage 16, northern) PMID:8878684; 6 more
- ogre (optic ganglion reduced): (embryonic stage 17, RNA in situ) PMID:10352230; (embryonic stage 16, RNA in situ) PMID:10352230
- p53 (p53): (embryonic stage 10, northern) PMID:10778859
- pasi1 (pasiflora 1): (embryonic stage 14, RNA in situ) PMID:26329602; (embryonic stage 16, RNA in situ) PMID:26329602; 1 more
- pasi2 (pasiflora 2): (embryonic stage 16, RNA in situ) PMID:26329602; (embryonic stage 14, RNA in situ) PMID:26329602; 1 more
- pb (proboscipedia): (embryonic stage, immunohistochemistry) PMID:2850265
- Pgd (Phosphogluconate dehydrogenase): (third instar larval stage, in situ reporter) PMID:1765265
- Pka-C1 (Protein kinase, cAMP-dependent, catalytic subunit 1): (wandering third instar larval stage, in situ reporter)
- put (punt): (embryonic stage 15, northern) PMID:8415726; (embryonic stage 12, immunohistochemistry) PMID:8415726; 12 more
- Pvf2 (PDGF- and VEGF-related factor 2): (embryonic stage, in situ reporter) PMID:18284659
- pyr (pyramus): (embryonic stage 15, RNA in situ) PMID:15075295; (embryonic stage 16, RNA in situ) PMID:15075295; 1 more
- retn (retained): (embryonic stage 15, immunohistochemistry) PMID:8622680; (embryonic stage 16, immunohistochemistry) PMID:8622680
- Rnp4F (RNA-binding protein 4F): (embryonic stage 15, RNA in situ) PMID:8983176; (embryonic stage 16, RNA in situ) PMID:8983176; 1 more
- rt (rotated abdomen): (embryonic stage 14, RNA in situ) PMID:16219785
- Sans (Scaffold protein containing ankyrin repeats and SAM domain): (embryonic stage 13, RNA in situ) PMID:19270738; (embryonic stage 12, RNA in situ) PMID:19270738; 4 more
- sas (stranded at second): (dorsal closure stage, RNA in situ) PMID:1339334; (embryonic stage 14, RNA in situ) PMID:1339334; 4 more
- schlank (schlank): (embryonic stage 14, immunohistochemistry) PMID:21907829; (embryonic stage 15, RNA in situ) PMID:21907829; 2 more
- Ser (Serrate): (embryonic stage, immunohistochemistry) PMID:1840519; (embryonic stage, RNA in situ) PMID:2125287; 1 more
- sgg (shaggy): (embryonic stage 16, in situ reporter) PMID:32760087
- Shark (SH2 ankyrin repeat kinase): (embryonic stage, immunohistochemistry) PMID:7892198
- shg (shotgun): (embryonic stage, in situ reporter); (embryonic stage, RNA in situ) PMID:8598295
- shn (schnurri): (embryonic stage 14, immunohistochemistry) PMID:7588072
- sim (single-minded): (embryonic stage 15, in situ reporter) PMID:17241775; (embryonic stage 16, in situ reporter) PMID:17241775; 2 more
- sktl (skittles): (embryonic stage 17, RNA in situ) PMID:9832529; (embryonic stage 13, RNA in situ) PMID:9832529
- smash (smallish): (embryonic stage 13, immunohistochemistry) PMID:29358210
- spi (spitz): (embryonic stage, in situ reporter)
- Spn88Ea (Serpin 88Ea): (embryonic stage 16, immunohistochemistry) PMID:18956323; (embryonic stage 17, immunohistochemistry) PMID:18956323
- sqh (spaghetti squash): (embryonic stage 14, immunohistochemistry) PMID:20920606
- Stat92E (Signal-transducer and activator of transcription protein at 92E): (embryonic stage 15, RNA in situ) PMID:8608596; (embryonic stage 17, RNA in situ) PMID:8608596; 2 more
- ths (thisbe): (embryonic stage 16, RNA in situ) PMID:15075295; (embryonic stage 15, RNA in situ) PMID:15075295; 1 more
- tnc (tenectin): (embryonic stage 14, immunohistochemistry) PMID:22876194
- tw (twisted): (embryonic stage 14, RNA in situ) PMID:16219785
- uif (uninflatable): (larval stage, immunohistochemistry) PMID:19818339; (embryonic stage, immunohistochemistry) PMID:19818339
- veli (veli): (embryonic stage 15, immunohistochemistry) PMID:18177979
- Vha55 (Vacuolar H[+]-ATPase 55kD subunit): (wandering third instar larval stage, in situ reporter)
- Vha68-2 (Vacuolar H[+] ATPase 68 kDa subunit 2): (wandering third instar larval stage, in situ reporter)
- vri (vrille): (embryonic stage 11, RNA in situ) PMID:9258679; (dorsal closure stage, in situ reporter) PMID:9258679; 18 more
- Wee1 (Wee1 kinase): (embryonic stage 14, RNA in situ) PMID:8573790
- wg (wingless): (embryonic stage, transcript expression) PMID:16453776; (embryonic stage, immunohistochemistry) PMID:1483381
- Wnt4 (Wnt oncogene analog 4): (embryonic stage 14, RNA in situ) PMID:7867502
- zip (zipper): (wandering third instar larval stage, in situ reporter)
